Kinase: FGR (FGR proto-oncogene, Src family tyrosine kinase)
Organism: Homo sapiens
Source: KEA3, prePPI library
Content: binding partners predicted by PrePPI

Interacting proteins (627):
ABI1, ABI3, ABL1, ABL2, ABTB1, ACAP1, ACP5, ACTA2, ACVR1, ACVRL1, ADM, ADRB2, AIF1, AKIRIN2, AKT1, ALK, ALOX5, ANKK1, ANXA3, AOAH, AP2A1, AP2A2, AP2B1, APP, AR,
ARAF, ARHGAP26, ARHGAP27, ARHGAP30, ARHGAP4, ARHGAP42, ARHGEF38, ARHGEF7, ARRB1, ARRB2, ASAP1, ATM, AURKA, AXL, AZU1, B2M, BACC1, BACE1, BACE2, BAG6, BAIAP2L1, BAIAP2L2, BANF1, BCL2, BCL3,
BCL6, BLK, BLNK, BMP2K, BMPR2, BMX, BPI, BRAF, BRCA1, BTK, C5AR1, CAMK1, CAMKK2, CAMP, CARD9, CASP8, CBL, CBLB, CBLC, CCL11, CCL18, CCL20, CCL22, CCL3, CCL4,
CCL5, CCL8, CCND3, CCR1, CCR3, CD14, CD200R1, CD24, CD28, CD300LF, CD48, CD83, CD86, CD8A, CDK1, CDK18, CDK2, CDK4, CDK5, CDK5R1, CDK6, CDK9, CDKL1, CEBPA, CEBPB,
CEBPE, CELA2A, CFD, CFL1, CFP, CHIT1, CHUK, CLEC4A, CLEC5A, CLEC7A, CLK3, CMA1, CMTM2, COL14A1, COPB1, CRK, CSF1R, CSF2RB, CSF3R, CSK, CSNK1D, CSNK1E, CSNK1G2, CSNK2A1, CTRB1,
CTRL, CTSG, CTTN, CUL1, CXCL10, CXCL12, CXCL16, CXCL8, CXCR4, CYBA, CYBB, DAB2, DAPK2, DAPP1, DBNL, DCLK1, DDR1, DDR2, DDX3X, DEFA4, DEFB103A, DLG3, DNM1, DOCK2, DOCK4,
DOCK5, DOK1, DYRK1A, DYRK1B, EEF1G, EEF2K, EFS, EGFR, EIF2AK2, ELANE, ENO1, EP300, EPHA1, EPHA10, EPHA2, EPHA3, EPHA4, EPHA5, EPHA6, EPHA7, EPHA8, EPHB1, EPHB2, EPHB3, EPHB4,
EPHB6, EPS8L2, ERBB2, ERBB3, ERBB4, ERN1, ESR1, EVL, FASLG, FBXO6, FCHSD1, FCHSD2, FCMR, FER, FES, FGD2, FGFR1, FGFR2, FGFR3, FGFR4, FGR, FLT1, FLT3, FLT4, FMNL1,
FMNL2, FMNL3, FN1, FOS, FOSL1, FPR1, FRK, FYB1, FYN, GAB2, GCH1, GNAI2, GRAP, GRAPL, GRB10, GRB14, GRB2, GRK1, GRK2, GRK3, GRK5, GRK6, GSK3A, GSK3B, GUCY2C,
GUCY2D, GUCY2F, GZMA, GZMB, GZMH, H2BC21, HCK, HCLS1, HDAC1, HDAC4, HERC5, HERPUD1, HNRNPK, HP, HSF1, HSP90AA1, HSP90AB1, HSPA4, HSPA5, HSPA8, ICAM1, IFI35, IFIH1, IFNAR1, IFNAR2,
IFNG, IFNGR1, IFNGR2, IGF1R, IGSF6, IKBKB, IKBKG, IL10, IL10RA, IL10RB, IL12A, IL18RAP, IL1B, IL27RA, IL2RG, IL6, IL6R, ILK, INPP5D, INPPL1, INSR, INSRR, IRAK1, IRAK2, IRAK3,
IRAK4, IRF3, IRF7, IRF8, IRF9, ISG15, ITCH, ITGAL, ITGB1, ITGB2, ITK, JAK1, JAK2, JAK3, JUN, JUNB, KALRN, KDM6B, KDR, KHDRBS1, KIT, KLK1, KLK3, KLK4, KLK5,
KLK6, KSR1, KSR2, LALBA, LBP, LCK, LCP2, LILRA5, LILRB1, LILRB2, LILRB3, LIMK1, LIMK2, LMTK1, LMTK2, LMTK3, LRRC25, LRRK1, LRRK2, LSP1, LTK, LY96, LYN, LYST, LYZ,
MAP2K1, MAP2K2, MAP2K3, MAP3K10, MAP3K11, MAP3K12, MAP3K13, MAP3K20, MAP3K21, MAP3K3, MAP3K4, MAP3K5, MAP3K7, MAP3K8, MAP3K9, MAP4K1, MAP4K4, MAPK1, MAPK14, MAPK3, MAPK8IP1, MAPK8IP3, MAPKAPK2, MAPKAPK3, MASP2,
MAST3, MATK, MAVS, MBL2, MCEMP1, MEFV, MELK, MERTK, MET, METRNL, MIA2, MINK1, MKNK1, MLKL, MNDA, MNMIP1, MOSPD3, MPEG1, MST1R, MUSK, MX2, MYD88, MYO1F, MYO7B, NCF1,
NCF1B, NCF1C, NCF2, NCF4, NCK1, NCK2, NCKIPSD, NEBL, NEDD9, NEK1, NEK6, NFAM1, NFKBIA, NFKBID, NFKBIZ, NLRC4, NLRP12, NLRP3, NOD1, NOD2, NOS2, NOXA1, NOXO1, NPC2, NPM1,
NPR1, NPR2, NR1I2, NTRK1, NTRK2, NTRK3, NUB1, P2RX7, PAICS, PAK1, PAK2, PAK3, PCBP2, PDGFRA, PDGFRB, PDPK1, PELI1, PGLYRP1, PGLYRP2, PGLYRP3, PGLYRP4, PHKG2, PIK3CD, PIK3CG, PIK3R1,
PILRA, PIM2, PKDCC, PKM, PKN1, PKN3, PLA2G2A, PLAU, PLAUR, PLCG1, PLCG2, PLD1, PLEK, PLEKHO2, PLK1, PLK3, PLSCR1, PML, POLR3E, POLR3K, POMK, PPBP, PPP1R18, PRKAA1, PRKACA,
PRKACB, PRKACG, PRKCA, PRKCB, PRKCD, PRKCH, PRKCQ, PROC, PRSS2, PRSS3, PRSS42P, PRSS8, PRTG, PRTN3, PSKH1, PSMD4, PSTPIP1, PTAFR, PTK2, PTK2B, PTK6, PTK7, PTPN6, PTPRC, PTX3,
RAD23A, RAD23B, RAF1, RELA, RET, RIGI, RIMBP3, RIN3, RIPK1, RIPK2, RIPK3, RNASE3, RNASE7, RNASEL, ROR1, ROR2, ROS1, RPS6KA1, RPS6KA3, RPS6KB1, RYK, S100A7, S100A8, S100A9, SAMHD1,
SAMSN1, SASH3, SCAF4, SELP, SERPINA1, SF3B4, SGK1, SH2B2, SH2D1A, SH2D3C, SH2D5, SH2D6, SH3BP4, SH3D19, SH3GLB2, SH3KBP1, SH3RF2, SH3RF3, SH3TC1, SH3YL1, SHANK2, SHC1, SHE, SIGIRR, SIRT1,
SLA, SLAMF1, SLC11A1, SMAD3, SMARCC1, SNCA, SNX20, SOCS1, SOCS3, SORBS2, SPACA3, SPATA13, SPTA1, SRC, SRMS, SRPK1, STAB1, STAC2, STAC3, STAT1, STAT2, STAT3, STAT5A, STAT5B, STK10,
STK11, STK17B, STK25, STK26, STK4, STK40, STKLD1, STMN1, STUB1, STYK1, SUMO2, SYK, SYVN1, TAP2, TBK1, TEC, TEK, TESK2, TEX14, TFG, TGFB1, TGFBR1, THBD, TICAM1, TIE1,
TLR1, TLR2, TLR3, TLR4, TLR5, TLR7, TLR8, TLR9, TNF, TNFRSF1A, TNFRSF1B, TNK1, TNK2, TNNI3K, TOR1AIP1, TP53, TRAF6, TRIB1, TRIB3, TRIM11, TRIM25, TRIM28, TSPOAP1, TXK, TYK2,
TYRO3, TYROBP, UBC, UBD, UBTD2, UNC13D, UNC93B1, URI1, VARS1, VAV1, VAV2, VAV3, VCAM1, VCP, VDR, VSIR, WAS, WASL, WNK2, YES1, YWHAB, YWHAE, YWHAQ, YWHAZ, ZAP70,
ZC3HAV1, ZYX
